# PMC6547541-13059 2019 1713 MOESM2 ESM.xlsx-Eig DN-Unnamed 49

Organism: Homo sapiens
Source: Enrichr library Rummagene signatures
Set type: gene sets mined from supplementary tables of open-access papers
Resource: https://rummagene.com/

Labelled down (73):
- SLC25A15 (solute carrier family 25 member 15)
- SLC26A9 (solute carrier family 26 member 9)
- TRIM45 (tripartite motif containing 45)
- SMAD6 (SMAD family member 6)
- SLC35E1 (solute carrier family 35 member E1)
- REEP6 (receptor accessory protein 6)
- NR5A2 (nuclear receptor subfamily 5 group A member 2)
- RAF1 (Raf-1 proto-oncogene, serine/threonine kinase)
- MICB (MHC class I polypeptide-related sequence B)
- SERPINA3 (serpin family A member 3)
- TMEM97 (transmembrane protein 97)
- PPARD (peroxisome proliferator activated receptor delta)
- ZNF444 (zinc finger protein 444)
- TNFRSF10B (TNF receptor superfamily member 10b)
- TNFRSF10D (TNF receptor superfamily member 10d)
- SGK1 (serum/glucocorticoid regulated kinase 1)
- RASGRP3 (RAS guanyl releasing protein 3)
- RAB27B (RAB27B, member RAS oncogene family)
- LTF (lactotransferrin)
- LYN (LYN proto-oncogene, Src family tyrosine kinase)
- MYO1C (myosin IC)
- PBLD (phenazine biosynthesis like protein domain containing)
- SAMHD1 (SAM and HD domain containing deoxynucleoside triphosphate triphosphohydrolase 1)
- PTPRH (protein tyrosine phosphatase receptor type H)
- SAV1 (salvador family WW domain containing protein 1)
- VTN (vitronectin)
- NME2P1 (NME2 pseudogene 1)
- TJP1 (tight junction protein 1)
- NME1-NME2 (NME1-NME2 readthrough)
- PALM3 (paralemmin 3)
- RELB (RELB proto-oncogene, NF-kB subunit)
- TARBP2 (TARBP2 subunit of RISC loading complex)
- OTC (ornithine transcarbamylase)
- SMO (smoothened, frizzled class receptor)
- LMO4 (LIM domain only 4)
- RBPJ (recombination signal binding protein for immunoglobulin kappa J region)
- OTUD7B (OTU deubiquitinase 7B)
- RTN4R (reticulon 4 receptor)
- RIPK3 (receptor interacting serine/threonine kinase 3)
- TANC1 (tetratricopeptide repeat, ankyrin repeat and coiled-coil containing 1)
- SEMA4G (semaphorin 4G)
- TGIF2 (TGFB induced factor homeobox 2)
- TNFRSF10A (TNF receptor superfamily member 10a)
- SPRY1 (sprouty RTK signaling antagonist 1)
- SMAGP (small cell adhesion glycoprotein)
- TRPM4 (transient receptor potential cation channel subfamily M member 4)
- SRPK1 (SRSF protein kinase 1)
- POLD1 (DNA polymerase delta 1, catalytic subunit)
- POLR2H (RNA polymerase II, I and III subunit H)
- TNFRSF10C (TNF receptor superfamily member 10c)
- MICA (MHC class I polypeptide-related sequence A)
- METRNL (meteorin like, glial cell differentiation regulator)
- NME2 (NME/NM23 nucleoside diphosphate kinase 2)
- PTPN14 (protein tyrosine phosphatase non-receptor type 14)
- NFKB2 (nuclear factor kappa B subunit 2)
- RASEF (RAS and EF-hand domain containing)
- KCNQ1 (potassium voltage-gated channel subfamily Q member 1)
- PRSS16 (serine protease 16)
- PLA2G1B (phospholipase A2 group IB)
- TLR3 (toll like receptor 3)
- SP100 (SP100 nuclear body protein)
- SMAD1 (SMAD family member 1)
- NET1 (neuroepithelial cell transforming 1)
- UBE2U (ubiquitin conjugating enzyme E2 U)
- OVOL1 (ovo like transcriptional repressor 1)
- TRAF7 (TNF receptor associated factor 7)
- UGT1A6 (UDP glucuronosyltransferase family 1 member A6)
- SPATA13 (spermatogenesis associated 13)
- PROX1 (prospero homeobox 1)
- SHANK2 (SH3 and multiple ankyrin repeat domains 2)
- PIP5K1B (phosphatidylinositol-4-phosphate 5-kinase type 1 beta)
- ZFP36L1 (ZFP36 like 1 zinc finger CCCH-type)
- PSMB10 (proteasome 20S subunit beta 10)

Study: PMC6547541
